mir345
Homo sapiens, Harmonizome dataset GeneRIF Biological Term Annotations

microRNA 345. microRNAs (miRNAs) are short (20-24 nt) non-coding RNAs that are involved in post-transcriptional regulation of gene expression in multicellular organisms by affecting both the stability and translation of mRNAs. miRNAs are transcribed by RNA polymerase II as part of capped and polyadenylated primary transcripts (pri-miRNAs) that can be either protein-coding or non-coding. The primary transcript is cleaved by the Drosha ribonuclease III enzyme to produce an approximately 70-nt stem-loop precursor miRNA (pre-miRNA), which is further cleaved by the cytoplasmic Dicer ribonuclease to generate the mature miRNA and antisense miRNA star (miRNA*) products. The mature miRNA is incorporated into a RNA-induced silencing complex (RISC), which recognizes target mRNAs through imperfect base pairing with the miRNA and most commonly results in translational inhibition or destabilization of the target mRNA. The RefSeq represents the predicted microRNA stem-loop. [provided by RefSeq, Sep 2009] (NCBI Entrez Gene Database, 442910)

Set type: biological term
Association: gene-biological term associations from literature-supported statements describing functions of genes
Measurement: association by literature curation

Genes (2):
- MIR345 (microRNA 345)
- CDKN1A (cyclin dependent kinase inhibitor 1A)
